# ER lumen protein retrieval receptor activity

Organism: Schizosaccharomyces pombe
Source: Gene Ontology annotations
Aspect: molecular function
Evidence codes: IBA biological aspect of ancestor; IEA electronic annotation

Binding to an endoplasmic reticulum (ER) retention sequence, a short stretch of amino acids found in a protein that acts as a signal to retain the protein within the ER.

Genes annotated directly (1):
- erd2 (HDEL receptor): enables, IEA; IBA

Identifier: GO:0046923
Synonyms: endoplasmic reticulum retention sequence binding
Parent terms: is a signal sequence receptor activity
